Benign Ovarian Neoplasm
Homo sapiens, Harmonizome dataset DisGeNET Gene-Disease Associations

Link: https://www.disgenet.org/browser/0/1/0/C0004997
Set type: disease
Association: gene-disease associations curated from genetic association studies
Measurement: genetic association by data aggregation from genome-wide association and other genetic association studies

Genes (64):
MEGF8, CDKN2A, IL11RA, BDNF, EPB41L3, SLC2A3, VSIG4, RASSF1, OPCML, ALDH1A1, NEURL1, FHDC1, LGMN, IER3, MET, EGFR, IL17A, HMGB1, BAGE, BRCA1, EGFL7, GPR4, NES, RMI1, CCN1,
HIF1A, HSPA5, KDM5B, IL6ST, CLIC1, IL16, SHBG, TP53, LRPPRC, IFNG, IL10, CTNND1, MACC1, ILK, NEU1, CRP, VTA1, SLC2A4, HPSE, MTOR, IL7, NKX2-1, CS, ERBB2, HLA-G,
DKK4, MUC16, CCND1, NQO1, CD274, SELENBP1, XPO1, FOLR1, SOHLH2, KRAS, GAST, AMH, MUC1, PRSS3
